microRNA set: myoblast differentiation (GO:0045445)
Species: Mus musculus
Database: miEAA, GO Annotations indirect mature

microRNAs (66):
mmu-miR-362-3p, mmu-miR-425-5p, mmu-miR-29b-3p, mmu-miR-19b-3p, mmu-miR-29a-3p, mmu-miR-346-3p, mmu-miR-324-3p, mmu-miR-1a-3p, mmu-miR-494-3p, mmu-miR-129-5p, mmu-miR-16-5p, mmu-miR-7b-5p, mmu-miR-3473d, mmu-miR-674-5p, mmu-miR-495-3p, mmu-miR-5113, mmu-miR-26a-5p, mmu-miR-712-5p, mmu-miR-344d-3p, mmu-miR-18a-5p, mmu-miR-694, mmu-miR-410-3p, mmu-miR-3072-3p, mmu-miR-301b-3p, mmu-miR-9-5p,
mmu-miR-710, mmu-miR-669o-3p, mmu-miR-532-5p, mmu-miR-1199-5p, mmu-miR-1192, mmu-miR-329-3p, mmu-miR-875-5p, mmu-miR-24-3p, mmu-miR-15a-5p, mmu-miR-466i-3p, mmu-miR-223-3p, mmu-miR-30e-5p, mmu-miR-384-3p, mmu-miR-1193-5p, mmu-miR-26b-5p, mmu-miR-362-5p, mmu-miR-1912-3p, mmu-miR-686, mmu-miR-136-5p, mmu-miR-340-5p, mmu-miR-126a-5p, mmu-miR-669a-3-3p, mmu-miR-34b-5p, mmu-miR-758-3p, mmu-miR-3090-5p,
mmu-miR-335-5p, mmu-miR-125b-2-3p, mmu-miR-344e-3p, mmu-miR-17-5p, mmu-miR-379-5p, mmu-miR-3065-5p, mmu-miR-149-5p, mmu-miR-669d-5p, mmu-miR-669a-3p, mmu-miR-547-3p, mmu-miR-210-3p, mmu-miR-1949, mmu-miR-343, mmu-miR-182-5p, mmu-miR-27a-3p, mmu-miR-133a-3p
